# L-thyroxine

Organism: Homo sapiens
Source: DSigDB
Evidence: approved drug, ChEMBL activity

Targets (4):
- AHR (aryl hydrocarbon receptor): Potency 44668.4 nM
- NFE2L2 (NFE2 like bZIP transcription factor 2): Potency 54482.7 nM
- PPARG (peroxisome proliferator activated receptor gamma): Potency 39810.7 nM
- THRB (thyroid hormone receptor beta): Potency 10.0 nM
